# glutamate decarboxylation to succinate

Organism: Homo sapiens
Source: Harmonizome dataset GO Biological Process Annotations 2015
Set type: biological process

The chemical reactions and pathways resulting in the formation of succinate from glutamate. Also known as GABA (gamma-aminobutyrate) shunt since it channels glutamate into the TCA cycle bypassing two steps of that cycle. There are three enzymes involved in the GABA shunt: glutamate decarboxylase (GAD), GABA aminotransferase (GABA-TA), and succinate semialdehyde dehydrogenase (SSADH). These three enzymes acting in concert to convert glutamate into succinate. The GABA shunt is predominantly associated with neurotransmission in the mammalian brain. It is also present in nonneuronal cells, in plants, in unicellular eukaryotes, and in prokaryotes. (Gene Ontology, GO_0006540)

Genes (2):
GAD1, GAD2

Link: http://amigo.geneontology.org/amigo/term/GO:0006540
